GO term: SRP-dependent cotranslational protein targeting to membrane
Species: Saccharomyces cerevisiae S288C
Database: Gene Ontology annotations
Description: The targeting of proteins to a membrane that occurs during translation and is dependent upon two key components, the signal-recognition particle (SRP) and the SRP receptor. SRP is a cytosolic particle that transiently binds to the endoplasmic reticulum (ER) signal sequence in a nascent protein, to the large ribosomal unit, and to the SRP receptor in the ER membrane.
Identifier: GO:0006614
Synonyms: SRP-dependent cotranslational membrane targeting; SRP-dependent cotranslational protein-membrane targeting
Parent terms: is a cotranslational protein targeting to membrane; is a protein targeting to ER
Child terms with annotated genes: SRP-dependent cotranslational protein targeting to membrane, translocation (13); SRP-dependent cotranslational protein targeting to membrane, signal sequence recognition (9)
Aspect: biological process
Evidence codes: IBA biological aspect of ancestor; IDA direct assay; IEA electronic annotation; IGI genetic interaction; IMP mutant phenotype; NAS non-traceable author statement

Genes annotated directly (12):
- SRP68 (signal recognition particle subunit SRP68): involved in, IDA PMID:10921896; IEA; IBA
- SRP101 (signal recognition particle receptor subunit alpha): involved in, IEA
- SBH2 (Arf family guanine nucleotide exchange factor SBH2): involved in, IGI with SBH1 PMID:18347066; NAS PMID:8612571
- SEC65 (RNA-binding signal recognition particle subunit SEC65): involved in, IDA PMID:10921896; IEA
- SRP21 (signal recognition particle subunit SRP21): involved in, IDA PMID:10921896; IEA; IBA
- SSH1 (Ssh1p): involved in, IGI with SEC65 PMID:11702951; IMP PMID:11702951; IGI with SRP102 PMID:18347066; NAS PMID:8612571
- SRP14 (RNA-binding signal recognition particle subunit SRP14): involved in, IEA
- SRP72 (signal recognition particle subunit SRP72): involved in, IDA PMID:10921896; IEA; IBA
- SEC63 (protein-transporting protein SEC63): involved in, IMP PMID:11226176; IBA
- SSS1 (translocon subunit SSS1): involved in, NAS PMID:8612571
- SCR1 (ncRNA): involved in, IDA PMID:10921896; IMP PMID:1655273
- SRP54 (RNA-binding signal recognition particle subunit SRP54): involved in, IDA PMID:10921896; IMP PMID:1655273; IEA

Complexes and other annotated entities (1):
- SSH1 translocon complex: involved in, NAS PMID:8612571

Further genes annotated to more specific terms (9):
KAR2 SBH1 SEC61 SIL1 SRP102 SSA1 SSA2 SSA3 SSA4
